microRNA set: GO0045618 positive regulation of keratinocyte differentiation
Species: Homo sapiens
Database: miEAA, miRWalk GO mature

microRNAs (31):
hsa-miR-1229-3p, hsa-miR-744-5p, hsa-miR-20a-5p, hsa-miR-3176, hsa-miR-18a-5p, hsa-miR-197-3p, hsa-miR-33a-5p, hsa-miR-26b-5p, hsa-miR-19b-3p, hsa-miR-96-5p, hsa-miR-30c-5p, hsa-miR-29b-3p, hsa-miR-205-5p, hsa-miR-125b-5p, hsa-miR-221-3p, hsa-miR-192-5p, hsa-miR-423-5p, hsa-miR-27b-3p, hsa-miR-10a-5p, hsa-miR-450b-5p, hsa-miR-335-5p, hsa-let-7a-5p, hsa-miR-31-5p, hsa-miR-27a-3p, hsa-miR-215-5p,
hsa-miR-125a-5p, hsa-miR-17-5p, hsa-miR-590-3p, hsa-miR-21-5p, hsa-miR-98-5p, hsa-miR-16-5p
